Organism: Homo sapiens
Source: miEAA, NPInter mature

microRNAs (6):
- hsa-miR-92a-1-5p
- hsa-miR-363-3p
- hsa-miR-367-3p
- hsa-miR-92b-3p
- hsa-miR-32-3p
- hsa-miR-25-3p

microRNA set: PRKAR1B
